Organism: Homo sapiens
Source: miEAA, GO Annotations indirect mature

microRNAs (762):
hsa-let-7a-3p, hsa-let-7a-5p, hsa-let-7b-3p, hsa-let-7b-5p, hsa-let-7c-5p, hsa-let-7d-5p, hsa-let-7f-1-3p, hsa-let-7f-2-3p, hsa-let-7f-5p, hsa-let-7g-5p, hsa-miR-100-3p, hsa-miR-100-5p, hsa-miR-101-3p, hsa-miR-103a-2-5p, hsa-miR-103a-3p, hsa-miR-106a-3p, hsa-miR-106b-5p, hsa-miR-107, hsa-miR-10a-3p, hsa-miR-10a-5p, hsa-miR-10b-5p, hsa-miR-1179, hsa-miR-1180-3p, hsa-miR-1183, hsa-miR-1185-1-3p,
hsa-miR-1185-2-3p, hsa-miR-1205, hsa-miR-1207-5p, hsa-miR-1224-3p, hsa-miR-1228-3p, hsa-miR-1229-5p, hsa-miR-1233-5p, hsa-miR-1236-3p, hsa-miR-1238-3p, hsa-miR-1238-5p, hsa-miR-124-3p, hsa-miR-1247-3p, hsa-miR-1249-5p, hsa-miR-125a-3p, hsa-miR-125a-5p, hsa-miR-125b-1-3p, hsa-miR-126-3p, hsa-miR-126-5p, hsa-miR-1264, hsa-miR-1266-3p, hsa-miR-1267, hsa-miR-1271-5p, hsa-miR-1273h-5p, hsa-miR-1275, hsa-miR-1277-5p,
hsa-miR-128-3p, hsa-miR-1281, hsa-miR-1283, hsa-miR-1284, hsa-miR-1285-5p, hsa-miR-129-5p, hsa-miR-1296-5p, hsa-miR-1301-3p, hsa-miR-1304-3p, hsa-miR-1304-5p, hsa-miR-1306-5p, hsa-miR-1307-3p, hsa-miR-130a-3p, hsa-miR-130b-3p, hsa-miR-132-3p, hsa-miR-1321, hsa-miR-1324, hsa-miR-134-3p, hsa-miR-1343-3p, hsa-miR-1343-5p, hsa-miR-135a-5p, hsa-miR-135b-5p, hsa-miR-136-3p, hsa-miR-140-3p, hsa-miR-140-5p,
hsa-miR-141-3p, hsa-miR-141-5p, hsa-miR-142-3p, hsa-miR-143-5p, hsa-miR-145-5p, hsa-miR-146a-5p, hsa-miR-1470, hsa-miR-148a-3p, hsa-miR-148b-3p, hsa-miR-149-3p, hsa-miR-149-5p, hsa-miR-151a-5p, hsa-miR-151b, hsa-miR-153-3p, hsa-miR-155-5p, hsa-miR-15a-5p, hsa-miR-15b-5p, hsa-miR-16-2-3p, hsa-miR-16-5p, hsa-miR-17-3p, hsa-miR-17-5p, hsa-miR-181a-5p, hsa-miR-181b-5p, hsa-miR-181c-3p, hsa-miR-181c-5p,
hsa-miR-181d-3p, hsa-miR-181d-5p, hsa-miR-182-5p, hsa-miR-1827, hsa-miR-183-3p, hsa-miR-183-5p, hsa-miR-185-5p, hsa-miR-186-5p, hsa-miR-188-5p, hsa-miR-18a-5p, hsa-miR-18b-5p, hsa-miR-1909-3p, hsa-miR-1909-5p, hsa-miR-190a-3p, hsa-miR-1915-3p, hsa-miR-192-3p, hsa-miR-192-5p, hsa-miR-194-3p, hsa-miR-194-5p, hsa-miR-195-3p, hsa-miR-195-5p, hsa-miR-196a-3p, hsa-miR-196a-5p, hsa-miR-196b-5p, hsa-miR-197-5p,
hsa-miR-199a-5p, hsa-miR-199b-5p, hsa-miR-19a-3p, hsa-miR-19b-3p, hsa-miR-200a-3p, hsa-miR-200b-3p, hsa-miR-200c-3p, hsa-miR-202-5p, hsa-miR-203a-3p, hsa-miR-203b-3p, hsa-miR-204-3p, hsa-miR-204-5p, hsa-miR-205-5p, hsa-miR-2054, hsa-miR-206, hsa-miR-208a-5p, hsa-miR-208b-5p, hsa-miR-20a-5p, hsa-miR-20b-5p, hsa-miR-21-5p, hsa-miR-210-3p, hsa-miR-211-3p, hsa-miR-2110, hsa-miR-2115-3p, hsa-miR-212-3p,
hsa-miR-214-3p, hsa-miR-215-5p, hsa-miR-216a-3p, hsa-miR-216a-5p, hsa-miR-218-5p, hsa-miR-219a-1-3p, hsa-miR-221-3p, hsa-miR-221-5p, hsa-miR-222-3p, hsa-miR-224-5p, hsa-miR-2276-3p, hsa-miR-2276-5p, hsa-miR-2355-5p, hsa-miR-23a-3p, hsa-miR-23a-5p, hsa-miR-23b-3p, hsa-miR-23b-5p, hsa-miR-24-3p, hsa-miR-2681-5p, hsa-miR-26a-5p, hsa-miR-26b-5p, hsa-miR-27a-3p, hsa-miR-27b-3p, hsa-miR-296-3p, hsa-miR-297,
hsa-miR-29b-1-5p, hsa-miR-29b-2-5p, hsa-miR-300, hsa-miR-301a-3p, hsa-miR-301b-3p, hsa-miR-302a-3p, hsa-miR-302a-5p, hsa-miR-302b-3p, hsa-miR-302b-5p, hsa-miR-302c-3p, hsa-miR-302c-5p, hsa-miR-302d-3p, hsa-miR-302d-5p, hsa-miR-302e, hsa-miR-3065-3p, hsa-miR-3065-5p, hsa-miR-3074-5p, hsa-miR-30b-3p, hsa-miR-30b-5p, hsa-miR-30c-1-3p, hsa-miR-30c-2-3p, hsa-miR-31-5p, hsa-miR-3119, hsa-miR-3121-5p, hsa-miR-3124-3p,
hsa-miR-3127-3p, hsa-miR-3131, hsa-miR-3132, hsa-miR-3133, hsa-miR-3135b, hsa-miR-3140-5p, hsa-miR-3144-5p, hsa-miR-3150a-3p, hsa-miR-3150b-3p, hsa-miR-3151-3p, hsa-miR-3153, hsa-miR-3154, hsa-miR-3156-5p, hsa-miR-3163, hsa-miR-3175, hsa-miR-3179, hsa-miR-3185, hsa-miR-3191-3p, hsa-miR-3192-3p, hsa-miR-3192-5p, hsa-miR-3199, hsa-miR-32-5p, hsa-miR-3202, hsa-miR-320a-3p, hsa-miR-323a-3p,
hsa-miR-324-5p, hsa-miR-328-5p, hsa-miR-329-3p, hsa-miR-329-5p, hsa-miR-331-3p, hsa-miR-335-5p, hsa-miR-337-5p, hsa-miR-338-3p, hsa-miR-339-3p, hsa-miR-33a-5p, hsa-miR-340-5p, hsa-miR-342-3p, hsa-miR-345-3p, hsa-miR-3529-5p, hsa-miR-361-3p, hsa-miR-361-5p, hsa-miR-3613-3p, hsa-miR-3614-3p, hsa-miR-3614-5p, hsa-miR-3615, hsa-miR-3616-3p, hsa-miR-3619-5p, hsa-miR-362-3p, hsa-miR-3620-3p, hsa-miR-3652,
hsa-miR-3655, hsa-miR-3662, hsa-miR-3665, hsa-miR-3666, hsa-miR-3671, hsa-miR-3677-5p, hsa-miR-3681-3p, hsa-miR-3684, hsa-miR-3685, hsa-miR-3689a-3p, hsa-miR-3689b-3p, hsa-miR-3689c, hsa-miR-369-3p, hsa-miR-3691-5p, hsa-miR-370-3p, hsa-miR-371a-5p, hsa-miR-372-3p, hsa-miR-372-5p, hsa-miR-373-3p, hsa-miR-374a-3p, hsa-miR-374a-5p, hsa-miR-374b-5p, hsa-miR-375-3p, hsa-miR-376b-5p, hsa-miR-376c-3p,
hsa-miR-376c-5p, hsa-miR-378a-5p, hsa-miR-379-5p, hsa-miR-381-3p, hsa-miR-381-5p, hsa-miR-384, hsa-miR-3918, hsa-miR-3920, hsa-miR-3927-3p, hsa-miR-3929, hsa-miR-3934-5p, hsa-miR-3941, hsa-miR-3960, hsa-miR-410-3p, hsa-miR-421, hsa-miR-423-5p, hsa-miR-424-5p, hsa-miR-425-5p, hsa-miR-4254, hsa-miR-4260, hsa-miR-4263, hsa-miR-4267, hsa-miR-4270, hsa-miR-4271, hsa-miR-4279,
hsa-miR-4282, hsa-miR-4284, hsa-miR-429, hsa-miR-4291, hsa-miR-4292, hsa-miR-4295, hsa-miR-4297, hsa-miR-4300, hsa-miR-4306, hsa-miR-4310, hsa-miR-4314, hsa-miR-4324, hsa-miR-4326, hsa-miR-4329, hsa-miR-4330, hsa-miR-4421, hsa-miR-4430, hsa-miR-4433a-3p, hsa-miR-4434, hsa-miR-4436b-3p, hsa-miR-4436b-5p, hsa-miR-4441, hsa-miR-4451, hsa-miR-4452, hsa-miR-4453,
hsa-miR-4454, hsa-miR-4457, hsa-miR-4463, hsa-miR-4464, hsa-miR-4467, hsa-miR-4468, hsa-miR-4469, hsa-miR-4470, hsa-miR-4471, hsa-miR-4478, hsa-miR-4480, hsa-miR-4485-5p, hsa-miR-4487, hsa-miR-4495, hsa-miR-4502, hsa-miR-450a-2-3p, hsa-miR-450b-3p, hsa-miR-4510, hsa-miR-4511, hsa-miR-4515, hsa-miR-4516, hsa-miR-451b, hsa-miR-452-5p, hsa-miR-4525, hsa-miR-4528,
hsa-miR-4530, hsa-miR-4531, hsa-miR-4538, hsa-miR-454-3p, hsa-miR-454-5p, hsa-miR-4632-5p, hsa-miR-4635, hsa-miR-4638-5p, hsa-miR-4640-5p, hsa-miR-4643, hsa-miR-4644, hsa-miR-4646-5p, hsa-miR-4649-3p, hsa-miR-4651, hsa-miR-4652-5p, hsa-miR-4653-5p, hsa-miR-4654, hsa-miR-4658, hsa-miR-4659a-3p, hsa-miR-4659b-3p, hsa-miR-466, hsa-miR-4663, hsa-miR-4665-5p, hsa-miR-4666a-3p, hsa-miR-4667-3p,
hsa-miR-4668-5p, hsa-miR-4671-5p, hsa-miR-4676-3p, hsa-miR-4680-5p, hsa-miR-4683, hsa-miR-4685-5p, hsa-miR-4686, hsa-miR-4688, hsa-miR-4689, hsa-miR-4690-3p, hsa-miR-4693-5p, hsa-miR-4695-3p, hsa-miR-4695-5p, hsa-miR-4699-3p, hsa-miR-4699-5p, hsa-miR-4706, hsa-miR-4708-3p, hsa-miR-4709-5p, hsa-miR-4712-5p, hsa-miR-4713-3p, hsa-miR-4715-3p, hsa-miR-4716-5p, hsa-miR-4722-5p, hsa-miR-4723-5p, hsa-miR-4725-3p,
hsa-miR-4726-3p, hsa-miR-4726-5p, hsa-miR-4727-5p, hsa-miR-4728-5p, hsa-miR-4733-5p, hsa-miR-4738-5p, hsa-miR-4739, hsa-miR-4747-5p, hsa-miR-4748, hsa-miR-4749-5p, hsa-miR-4752, hsa-miR-4756-5p, hsa-miR-4757-5p, hsa-miR-4758-5p, hsa-miR-4761-5p, hsa-miR-4763-3p, hsa-miR-4768-3p, hsa-miR-4768-5p, hsa-miR-4769-3p, hsa-miR-4769-5p, hsa-miR-4772-3p, hsa-miR-4772-5p, hsa-miR-4778-3p, hsa-miR-4779, hsa-miR-4781-5p,
hsa-miR-4784, hsa-miR-4786-3p, hsa-miR-4786-5p, hsa-miR-4789-3p, hsa-miR-4789-5p, hsa-miR-4795-3p, hsa-miR-4799-5p, hsa-miR-483-3p, hsa-miR-484, hsa-miR-485-5p, hsa-miR-486-5p, hsa-miR-488-5p, hsa-miR-490-3p, hsa-miR-490-5p, hsa-miR-491-5p, hsa-miR-495-5p, hsa-miR-497-5p, hsa-miR-5002-3p, hsa-miR-5002-5p, hsa-miR-5003-5p, hsa-miR-5009-3p, hsa-miR-5010-5p, hsa-miR-5011-5p, hsa-miR-503-3p, hsa-miR-503-5p,
hsa-miR-504-3p, hsa-miR-504-5p, hsa-miR-5047, hsa-miR-505-3p, hsa-miR-505-5p, hsa-miR-508-5p, hsa-miR-5087, hsa-miR-5089-3p, hsa-miR-5089-5p, hsa-miR-509-3p, hsa-miR-5092, hsa-miR-511-3p, hsa-miR-513c-5p, hsa-miR-514b-5p, hsa-miR-5187-3p, hsa-miR-5196-5p, hsa-miR-519a-3p, hsa-miR-519b-3p, hsa-miR-519c-3p, hsa-miR-519d-3p, hsa-miR-520a-3p, hsa-miR-520a-5p, hsa-miR-520b-3p, hsa-miR-520c-3p, hsa-miR-520d-3p,
hsa-miR-520e-3p, hsa-miR-524-5p, hsa-miR-525-5p, hsa-miR-541-3p, hsa-miR-545-5p, hsa-miR-548a-3p, hsa-miR-548ac, hsa-miR-548ae-3p, hsa-miR-548ag, hsa-miR-548ah-3p, hsa-miR-548ai, hsa-miR-548aj-3p, hsa-miR-548am-3p, hsa-miR-548aq-3p, hsa-miR-548ar-3p, hsa-miR-548at-5p, hsa-miR-548av-3p, hsa-miR-548az-3p, hsa-miR-548az-5p, hsa-miR-548b-3p, hsa-miR-548ba, hsa-miR-548bb-3p, hsa-miR-548c-3p, hsa-miR-548d-3p, hsa-miR-548e-3p,
hsa-miR-548f-3p, hsa-miR-548g-3p, hsa-miR-548h-3p, hsa-miR-548j-3p, hsa-miR-548m, hsa-miR-548t-5p, hsa-miR-548x-3p, hsa-miR-548z, hsa-miR-550b-3p, hsa-miR-551b-5p, hsa-miR-552-5p, hsa-miR-5571-5p, hsa-miR-5572, hsa-miR-558, hsa-miR-5581-5p, hsa-miR-5582-3p, hsa-miR-5582-5p, hsa-miR-5585-3p, hsa-miR-5586-3p, hsa-miR-5586-5p, hsa-miR-5591-5p, hsa-miR-567, hsa-miR-5680, hsa-miR-5681a, hsa-miR-5685,
hsa-miR-5692b, hsa-miR-5692c, hsa-miR-5693, hsa-miR-5698, hsa-miR-5699-3p, hsa-miR-570-5p, hsa-miR-5701, hsa-miR-5702, hsa-miR-5703, hsa-miR-571, hsa-miR-574-5p, hsa-miR-576-5p, hsa-miR-577, hsa-miR-603, hsa-miR-605-5p, hsa-miR-607, hsa-miR-6072, hsa-miR-6077, hsa-miR-6079, hsa-miR-608, hsa-miR-6081, hsa-miR-6090, hsa-miR-611, hsa-miR-6127, hsa-miR-6129,
hsa-miR-6130, hsa-miR-6132, hsa-miR-6133, hsa-miR-6134, hsa-miR-615-3p, hsa-miR-6165, hsa-miR-619-3p, hsa-miR-619-5p, hsa-miR-624-3p, hsa-miR-625-5p, hsa-miR-637, hsa-miR-638, hsa-miR-642a-5p, hsa-miR-649, hsa-miR-6499-3p, hsa-miR-6501-5p, hsa-miR-6506-5p, hsa-miR-6509-3p, hsa-miR-6509-5p, hsa-miR-6512-3p, hsa-miR-6512-5p, hsa-miR-6515-3p, hsa-miR-6516-5p, hsa-miR-652-3p, hsa-miR-654-5p,
hsa-miR-656-3p, hsa-miR-657, hsa-miR-660-3p, hsa-miR-665, hsa-miR-668-5p, hsa-miR-670-3p, hsa-miR-6716-5p, hsa-miR-6720-5p, hsa-miR-6721-5p, hsa-miR-6722-3p, hsa-miR-6726-5p, hsa-miR-6728-3p, hsa-miR-6731-5p, hsa-miR-6732-5p, hsa-miR-6733-5p, hsa-miR-6734-3p, hsa-miR-6735-5p, hsa-miR-6736-3p, hsa-miR-6739-3p, hsa-miR-6739-5p, hsa-miR-6741-3p, hsa-miR-6742-3p, hsa-miR-6743-5p, hsa-miR-6744-3p, hsa-miR-6748-3p,
hsa-miR-6749-3p, hsa-miR-6750-5p, hsa-miR-6751-5p, hsa-miR-6752-5p, hsa-miR-6754-5p, hsa-miR-6756-3p, hsa-miR-6756-5p, hsa-miR-6758-5p, hsa-miR-6760-5p, hsa-miR-6763-5p, hsa-miR-6764-5p, hsa-miR-6765-3p, hsa-miR-6766-5p, hsa-miR-6769a-5p, hsa-miR-6769b-5p, hsa-miR-6770-5p, hsa-miR-6773-3p, hsa-miR-6776-3p, hsa-miR-6778-5p, hsa-miR-6779-5p, hsa-miR-6780a-3p, hsa-miR-6780a-5p, hsa-miR-6780b-5p, hsa-miR-6783-3p, hsa-miR-6783-5p,
hsa-miR-6784-5p, hsa-miR-6785-5p, hsa-miR-6786-5p, hsa-miR-6787-3p, hsa-miR-6788-5p, hsa-miR-6790-3p, hsa-miR-6790-5p, hsa-miR-6791-5p, hsa-miR-6795-3p, hsa-miR-6795-5p, hsa-miR-6797-5p, hsa-miR-6799-5p, hsa-miR-6800-3p, hsa-miR-6800-5p, hsa-miR-6802-5p, hsa-miR-6803-3p, hsa-miR-6803-5p, hsa-miR-6804-3p, hsa-miR-6808-5p, hsa-miR-6809-3p, hsa-miR-6810-5p, hsa-miR-6813-3p, hsa-miR-6817-3p, hsa-miR-6817-5p, hsa-miR-6818-3p,
hsa-miR-6820-5p, hsa-miR-6821-3p, hsa-miR-6822-5p, hsa-miR-6825-5p, hsa-miR-6826-3p, hsa-miR-6828-3p, hsa-miR-6830-5p, hsa-miR-6831-5p, hsa-miR-6832-3p, hsa-miR-6833-3p, hsa-miR-6833-5p, hsa-miR-6835-3p, hsa-miR-6835-5p, hsa-miR-6836-5p, hsa-miR-6837-5p, hsa-miR-6838-5p, hsa-miR-6840-3p, hsa-miR-6842-5p, hsa-miR-6843-3p, hsa-miR-6848-3p, hsa-miR-6849-3p, hsa-miR-6852-5p, hsa-miR-6856-3p, hsa-miR-6856-5p, hsa-miR-6857-5p,
hsa-miR-6858-5p, hsa-miR-6865-3p, hsa-miR-6867-5p, hsa-miR-6868-5p, hsa-miR-6870-5p, hsa-miR-6873-3p, hsa-miR-6875-3p, hsa-miR-6878-5p, hsa-miR-6879-3p, hsa-miR-6879-5p, hsa-miR-6880-3p, hsa-miR-6881-3p, hsa-miR-6883-5p, hsa-miR-6884-5p, hsa-miR-6885-5p, hsa-miR-6887-3p, hsa-miR-6887-5p, hsa-miR-6888-3p, hsa-miR-6888-5p, hsa-miR-6890-3p, hsa-miR-6891-3p, hsa-miR-6892-3p, hsa-miR-6893-3p, hsa-miR-6893-5p, hsa-miR-6895-5p,
hsa-miR-7-5p, hsa-miR-7106-5p, hsa-miR-7109-5p, hsa-miR-7110-3p, hsa-miR-7110-5p, hsa-miR-7111-5p, hsa-miR-7113-5p, hsa-miR-7114-5p, hsa-miR-7152-5p, hsa-miR-7156-3p, hsa-miR-7157-5p, hsa-miR-7158-3p, hsa-miR-7160-5p, hsa-miR-744-5p, hsa-miR-761, hsa-miR-764, hsa-miR-765, hsa-miR-766-3p, hsa-miR-767-3p, hsa-miR-769-3p, hsa-miR-769-5p, hsa-miR-770-5p, hsa-miR-7843-5p, hsa-miR-7854-3p, hsa-miR-7977,
hsa-miR-8052, hsa-miR-8056, hsa-miR-8059, hsa-miR-8063, hsa-miR-8066, hsa-miR-8072, hsa-miR-8073, hsa-miR-8083, hsa-miR-8085, hsa-miR-8485, hsa-miR-873-3p, hsa-miR-873-5p, hsa-miR-885-3p, hsa-miR-885-5p, hsa-miR-892c-3p, hsa-miR-9-3p, hsa-miR-9-5p, hsa-miR-920, hsa-miR-922, hsa-miR-92a-1-5p, hsa-miR-92a-2-5p, hsa-miR-92a-3p, hsa-miR-92b-3p, hsa-miR-93-3p, hsa-miR-93-5p,
hsa-miR-934, hsa-miR-937-5p, hsa-miR-939-3p, hsa-miR-939-5p, hsa-miR-940, hsa-miR-941, hsa-miR-942-5p, hsa-miR-944, hsa-miR-96-5p, hsa-miR-98-3p, hsa-miR-98-5p, hsa-miR-99b-5p

microRNA set: anterior/posterior pattern specification (GO:0009952)
